Organism: Homo sapiens
Source: Harmonizome dataset JASPAR Predicted Human Transcription Factor Targets 2025
Set type: transcription factor
Association: target gene-transcription factor associations predicted using known transcription factor binding site motifs
Measurement: association by computational motif search

Genes (2500):
TRPM4 H4C15 PRR20E TSPY10 DKKL1 SLC39A13-AS1 CASP7 CIMAP1A LILRA6 OPN1MW3 GNG7 PTPMT1 SMIM38 CLSTN1 PDE4C APLNR IL3RA LY75-CD302 H3C7 ZNF197 SDK2 CSTB MYZAP KLK15 FARSA
SLPI KLC3 PCYT1A SLC35E1 ALPP ZNF418 NPIPB7 GRIFIN TRIM6-TRIM34 CNOT6 PLA2G15 CD209 NAPSA TGM2 SEPTIN6 ACTL9 SLC22A6 HS1BP3 EMC8 CD7 MUSK LRRC25 DHDDS MMP24OS OR5C1
CYP2D7 RCN3 ACD KRT79 TIMM10 SLC9A7 AMIGO1 GAL3ST3 MYL11 STARD5 LAMA1 KDELR2 SLC12A7 GPR142 LINC02762 MROH7 TNNI3 SDF4 KLHDC8B TBC1D3I TMEM216 RAB43 GOT1L1 DSTN PPM1N
EMILIN1 GPHRA FAM187B DPEP2NB KLHL30 PLVAP GPR3 ZNG1E ZNF444 MSANTD3-TMEFF1 SLC16A5 DNASE1L2 DNPEP NMNAT3 DDIT4L MROH5 CD163L1 PCDHGA5 TEX13A IGLL1 OSR2 TMCC3 WNK4 MYOG GJD3
PPP1R27 SLC8B1 PXMP2 AGMAT KCNJ18 HRNR ASS1 FCRL6 ALDH3B2 CCDC174 CABLES2 CYP4F11 ELOVL5 RMDN3 NLRP2 MATN1 MIB1 A4GALT GINS4 AK1 LSP1 NLRP3 CAMK2A ZNF622 TMEM74B
HOOK2 PRKD2 PSG8 CDH15 RIPPLY3 NANOS3 ADIRF LMNB2 SMPD4 NDUFS3 PPP1R16A DHX40 MRPL40 OBSCN IST1 CST4 TTLL10 PPP1R12C APOC2 SLC38A3 RFFL TMEM129 TXNRD2 NSMAF POLR2J3
PLCXD1 OTOP2 F7 UNC13D TDRD9 ATP5MJ TTLL13 PEX12 ADAMTSL5 TBC1D3G NAT8 RBM15 DCAF10 SCAF4 OSGIN2 NISCH TEX35 SHCBP1L MRO EPB42 TPGS1 EIF1AX MROH6 SAMD10 PCP2
SIGLECL1 ZSCAN1 NDUFA13 TSSK6 LILRA5 RNF223 GPER1 GPRIN1 KLHDC7A PPP5C CHCHD4 ATF7IP2 RNASE12 NLRC3 MAG GPR174 USP40 PDCD6IP CCR6 MYL5 RBAK-RBAKDN CXCR1 ADSS1 NPIPB15 CD160
AGAP5 FXYD4 NICN1 TIMELESS ACSL6 EEF2KMT CEL VDAC2 UTP3 CKM GPC2 STAG3 SAR1B GPR157 FRRS1 RPL3L NPIPA2 KLHL6 FAM25G TRIM7 RASD1 PLEKHG6 MRPS34 TREX1 SPPL2C
LIMS1 EPS8L2 SLC12A8 AURKAIP1 GIPC3 NKG7 TICAM1 MRPL34 ZBP1 NPIPA5 ICOSLG PERM1 TRIOBP PCYT2 SH2D2A CHORDC1 SCGN GALR2 CD59 NLK ZNF430 FKBPL TMEM234 PTRH1 AQP12B
C1QTNF9B GCSAML SLC25A23 CTRC ASF1B FMOD PRDX4 ZNF487 ZNF829 ZNF568 PDZK1IP1 PANO1 IQGAP2 ZFYVE19 GATD3 TMEM215 LENG8 PRAP1 ZNF146 CR2 PRR7 TMEM39A BFSP1 MDM4 FAM131C
PARD6A USP48 SHF ZNF513 CALCOCO2 FASTK TOLLIP MTHFD1 MRPL9 GREB1 PLA2G4D FBXL15 CTSB KCNE1 CEP295NL BEND2 ZNF552 SLC25A15 DOLK CCL19 POP7 GDF2 DSCAML1 WHRN ITIH3
SPRR3 TRIM5 OR56A3 ZNF761 SLC25A48 NTN4 OR51I1 FAM234A KCTD9 STMN4 HDAC10 SYCE2 NANOGNB CTRB1 TRMT2A PPP1R15A RSPRY1 PSME3IP1 MCM7 TNS2 TMEM229B ZNF257 PPARGC1B PPIC TRIM45
CRK PNPLA7 POLE2 SYCP2 KCNC4 VWA5B1 DEPTOR ZNF534 NMRK2 FKBP2 SLC51A ZDHHC19 PLEKHF1 SIGLEC14 SIGLEC5 CAPN8 BSPRY ADGRE5 ZSCAN30 IQCF6 FAHD2B WFIKKN1 MSLN PPP3R1 SLC35G3
GOLT1A CNRIP1 CHAMP1 QNG1 SLC34A1 ZNF592 APOE CELF1 ACAP3 PRSS54 GINS3 NBPF19 OR52K1 GPR61 FITM1 PLPPR2 SDSL ZNF678 AKNA LRRC14B CIBAR2 CCDC188 SIGLEC8 NPTX2 HOXB5
NDUFAB1 NLRP4 PRSS35 MAGEA6 MDH2 SLC39A5 OR2V2 LRRC74B HPD CYSRT1 TELO2 ELOF1 TET3 PGM3 GNPDA1 DUSP12 FOXH1 BRCA1 SPATC1 ARPC1B ZSCAN23 PTGES3L-AARSD1 PTGES3L RUNDC1 COMTD1
KY KPNA7 SCAP VPS35 EPHA4 NBR1 CRYGN SLTM OR2V1 SLC35G6 ZNF101 TMEM65 ZNF724 CENPVL2 CGB8 CGB3 PLPPR3 RPS2 EEF1AKMT3 LY6G6F HYLS1 SERPINA1 SLC29A1 ETF1 MSANTD1
DAZAP1 CBX6 SMIM33 CLEC19A OR51M1 AIRE CD74 TUFM SH2B1 TOMM20 POLR2D NUP160 TBC1D10B PPP1R9B TMEM145 CHST13 GDNF CST1 CENPS-CORT CFAP410 RIPK2 CD72 PIGZ TBC1D21 DSG2
LURAP1 ENTPD7 PROC ATP1B3 EMC9 SRMS RORA TRAPPC2L FAT2 DCAKD KCNJ14 CASKIN1 PIKFYVE MAGEA9B ANKRD2 DUT-AS1 MPC1 ASAH2B ERO1B OR4D6 TAS2R40 PRR14L DSN1 LRIT2 ZNF679
CRABP2 OXSM SH3BGRL LCA5L MEFV COX6B1 RHOQ STRIT1 TRIM49D2 SGTA PRR35 NUBP2 DDX17 EOMES DCHS1 ATP5PF SLC22A7 ACTL10 NDUFAF1 CFAP157 COLGALT1 POPDC1 TTI1 RPRD1B ZNF629
PNMA8B GSK3A ANKHD1-EIF4EBP3 ANKHD1 KLF7 RAB4A-AS1 HMOX2 HORMAD1 HCN2 MICALL1 POM121 FNDC9 NANP MIURF CCL28 ST7L MAGEA3 AMER3 SERPINB9 KANSL1 CPNE5 PABPN1L RHOD GTF3C3 TM7SF2
TBC1D28 P4HA3 ENKD1 TMEM182 SLC67A2 PNMA3 TEX13B DNAH12 PNPLA2 TMEM42 FAM174C ABHD5 ABHD17C ZNF728 ZNF492 PSAPL1 ALOX15B KEAP1 BLOC1S6 MPPED1 TNNI2 TERF2 ZNF480 SLC10A1 CD37
RALB TCIRG1 CATSPER4 SOBP OR10T2 ASMT TNFSF15 GRTP1 MT1A TNNT3 TMEM167B SIX6 CRIPTO3 IQGAP1 MAFF CD79A SETD9 CLASP2 EME2 RGPD1 REXO2 CHML CLCF1 ZNF808 PLOD1
KIF18A METTL15 RPL36 AKAIN1 PPARG TLCD1 GIMAP5 DCTN3 SORCS2 ZNF506 WNT5B LILRB5 RTKN RPGRIP1 SERPINA6 ABCB7 RNMT NWD2 TTF2 GABRR1 MTERF4 CADPS SBK2 UBE2Z TSPY8
TSPY4 TSPY9 TOMM5 OR6B2 LBHD1 SYNGR2 RGS12 MOGAT2 CGAS CANX PRKRA RMC1 GARS1 BATF2 CXCL3 DOLPP1 LYZL4 F11R ACBD5 RNF151 SYNE4 SLC22A17 ATP6V1E1 TRIM31 COL5A2
PRR23B NAALADL1 TAC4 GLMP CARS1 LSMEM2 STAB1 PSG7 RAB11FIP2 CENPP PLIN5 WSCD2 ODF4 P2RY4 ADGRD2 PCNX4 NFILZ CCL24 OR1I1 LCN12 WDR20 HSP90AA1 MIPEP PSMB3 PCGF2
PAIP1 PLPPR1 LRG1 LDHA SERPINB2 PM20D1 LILRA4 RSPH14 ZNF555 AXDND1 DNAJC13 RNF8 KRTAP9-7 ATAD1 FAM9C PRR30 CCDC9 TRPM1 HSPB6 MOAP1 LYSET SLC37A4 SNRK CNPY1 CERS6
LIPJ MYL6 MIEF2 STX3 TUBB H2AC11 NUP88 LGALS9 NANOS1 CIMAP2 NHLRC1 GSTT2B FRMD1 COQ8B FLRT1 PDK4 SYNE3 PTGDS EIF5 EIF5AL1 FGF13 INPP5J OR2A42 SLC6A4 CHMP2A
DLST RPLP2 PCARE NXPE4 USP1 SIRPA LDHD CTDSP1 ANXA8L1 ABAT GTPBP6 KLRG2 SRSF3 KCNH8 UCMA TRIM29 HM13 NXNL1 NELFCD BTNL3 SLC43A2 SGCA CEACAM7 LLGL2 MT3
HYAL2 VPS36 UBE2R2 DUSP13B MGST2 PDCD1 APOA1 HSPA1L P3R3URF LNCEGFL7OS CLDND2 NAPB VWA3A KRTAP10-8 AP1S2 PCDHA6 RFESD CPA1 SMG7 ERGIC3 UBR7 GON7 NOL3 DDA1 TMEM191C
PRRC2B BAALC NDUFS6 RSAD1 PPP4R3C SPATA21 KCNA3 TRAF6 RAG1 CXXC1 TMEM144 CIPC SLC11A1 ZG16 HECW2 TBCEL LINC02854 CEACAM21 SPANXA2 PSG2 LCE1F UPRT TARP GPR119 GRK3
NF2 ARL2BP LRRN4 DIABLO SELENOO ANGPTL4 KIF16B OR7C2 CYB5R3 ZER1 SCMH1 TNKS LGR6 QRSL1 RTN4IP1 SLC35G5 AWAT1 CAMKK2 MAPK6 RPL7 G2E3 ZBTB42 TM4SF19 SPRYD7 TRMT11
SPNS3 TMEM43 ASPRV1 TMED4 MRPL36 POGLUT1 TGIF2 ADSL ZNF705G XRCC5 MARCHF2 SMIM22 SEPTIN12 NLGN4Y KRTAP19-5 UQCRB ZSCAN5C TSPAN16 CYP8B1 SLC22A8 CDHR5 HMBS KLF1 LGMN STYXL2
SNAPC2 H2AC19 LGALSL OR6M1 SLX1A SLX1B RNFT1-DT MBD6 LRWD1 LPAR6 TMUB1 FSCN1 TMPRSS4 SUPT5H RPS16 TPO RPL10L TSACC TM6SF2 IL9R ODAD1 HLCS C1QTNF5 MUC1 CD207
GPX4 MAGEA1 RPS17 NLRP6 PRR23C S100A5 EPS15 SPEM3 ZNF569 UNC45B ALPK3 UCK1 LYRM7 MRPS26 TIMCC RGS18 ABHD4 PLEKHG3 FAM32A HCRT CYLC1 GRIK5 PON3 DUSP8 CKMT2
BOLA3 DEDD2 RTL6 ANKRD18B GPR31 LAS1L ETV4 APOA5 RNF2 ZFAND2B CDS2 ZNF844 SPAG4 SRPRA MOCS3 DNAL4 MUC12 MAD1L1 OR4F15 PLIN4 NCOA3 SMIM39 PHOX2A CACNG5 COL4A3
SERPINF1 POLR1B OLFM4 EXOSC4 TMEM63C KLKB1 ORM1 GCLM TACR2 WFDC3 DNTTIP1 SLC25A6 VWCE DYNC1I1 PGP SPACDR MTMR4 COL8A1 GFM2 SAMD8 KRTAP2-2 EXD1 GPATCH1 DIRAS1 IFNL1
ZNF253 OSBPL6 PEMT SLC25A14 PARP2 SPDYE18 SIGLEC11 UQCRC1 PLIN3 GAGE12J NOX1 GHITM RNASEH2B MPZ ADIG FZD7 FHDC1 SLC26A11 THOC6 OR8H3 PDK3 STON1-GTF2A1L NT5DC2 ATP5PD EPN3
U2AF1L4 SEC14L3 OR6F1 TSC2 KRTAP20-4 PPIAP39 ST6GALNAC5 CREB3L3 RBM3 CSKMT ABHD3 INSIG1 HCFC1R1 SRGN RCHY1 CC2D1A ITGB1 RAB36 SLC38A10 LAGE3 EPN2 ADHFE1 GTF2IRD1 NUDT1 MRM2
NDST1 SNRPD2 MIEN1 ABCC3 PYGB TTLL11 PORCN CFTR PSTK MYBPC3 EBF4 ATG101 TSKU CRAT SAMD4B GMFG PRPH2 DPY30 CCL22 SHMT2 DPM1 FAM151A SFMBT2 VWA8 EGFL7
SLC5A8 MUC5AC ABCC12 SH2D3C SH2D1A NKD2 CYP4V2 SRARP OR2H1 OR11A1 ORM2 DDX39B BICDL2 TOX2 VIL1 ACTN3 OCM RUNX3 REXO5 CFAP251 PGK1 LACRT TMEM170A FAM186A RGL2
NLE1 TMEM11 PPP2R3B ZNF784 SLC49A3 MYL4 IFT54 EFEMP2 GNAI1 HHAT ARHGEF2 SELENOW ZNF341 DDX56 EDC4 SCGB1D4 RASSF8 PPP2R2B ABCG5 NANOG TULP1 UPF1 KAT6B APBB3 SLC35A4
LIN37 TACR3 KRT8 RIBC2 SMC1B DTD2 HEBP2 POLK SLAMF9 ANKRD44 EFCAB14 WWP2 FURIN AAR2 GNG14 RERE SLURP1 CPNE1 PAQR5 MBLAC2 ADM5 COX5A GAGE12C GAGE1 GAGE13
GAGE12H GAGE12D GAGE12E GAGE12F GAGE12G GAGE2A TREX2 ARMS2 TAF7 ST3GAL4 GNAT1 FZR1 GALNT14 CHST9 RABL6 ZNF70 TCEAL9 ESCO2 TARDBP IFITM10 ADAM2 FOXR1 CEMP1 HPCAL1 ZNF212
FBXO8 IL25 PARP11 LCE3A IL17C PAM16 TRNP1 MYH9 WNT3 WNT9B RXRA OGFOD2 CDK5 SVOPL ZNF177 CLINT1 HORMAD2 SLURP2 ZNF765 TRAPPC8 LIPN GNB3 NPR1 KPTN CLU
SOWAHB ZNF141 RMI2 PABPC3 BSDC1 TRPM5 KCNQ1 ZNF671 MMAB KRTAP2-3 ATP5F1B TLCD2 COPS3 KYAT1 LY6G6F-LY6G6D PHGDH SKA1 MRLN GPS1 LRRC72 VENTX CD300LF LMNB1 TMEM191B NOB1
PTP4A3 FGF1 METTL1 ERCC8 NDUFAF2 SPMIP4 LAMA5 PYCR1 KRT78 VPS11 VCX2 VCX3A S100A14 CTNS KIAA2012 MTRF1L IZUMO2 MAP4K2 PCNP FAM219B PLSCR4 SLC36A2 ATG9B MAPK1IP1L APOL4
EEF1B2 NDUFS1 WDR90 CREB3L1 TXNDC11 ANAPC4 QRFPR PRKAG1 FN1 SMIM44 CENPVL3 ZKSCAN1 THUMPD3 SRGAP2 CD99L2 PRPF38B CDC42SE2 RPIA EIF2AK3 C1D CREG1 ISLR MASP2 FKBP9 P2RX4
AKAP14 FBRSL1 MIA3 ADGRG1 TRIM4 MUC17 RAB3B TADA2B GLS2 RNF208 ZNF763 SLC2A11 SEC14L4 GGTLC3 TMEM9 RRAS PPP1CA LOC107985101 CDH23 WDR54 COQ2 DNPH1 CYP2B6 CCDC187 MCAT
MGARP TSSK1B CIMIP2B MRPL37 ADGRG3 SMIM10L2B TMEM26 ZFAND5 VKORC1 TARS1 NOL9 ERP27 CYP51A1 ZHX2 MAPKBP1 FCMR SIRPB1 NUP188 ZNF469 CCN4 FAM236C ZBED1 DHRSX SFMBT1 PDE12
SLC7A4 ASPN BEX2 TMEM278 CCDC138 ACBD7 LYN SLC34A3 PUM1 C1QA ALG10B OR4C12 KCTD14 KRT76 TAF12 NSMCE3 AQP10 USH1G GSKIP ATG2B SAPCD2 HNRNPL PTGER3 ADRA2B CYP19A1
NUP93 ARL4C OR2T34 CLK4 ORC6 GALNS E4F1 BCLAF3 CPSF3 CD320 NUTM2G METTL25 EIF3A GPR75-ASB3 GPR75 TMEM120B MTG2 RAB11FIP3 SLC25A47 ERFE KRT34 LHX5 HLA-DMB CT47B1 FNDC11
ARPC4-TTLL3 DNMT3L OVGP1 MRPL43 SCYGR8 ICA1 SMARCC2 CLPP SLC35B2 BIVM-ERCC5 BIVM ZNF528 RPS6KL1 TYW1 CERS1 SLC6A1 NPPB DNAH1 ZNF461 FXYD1 TFEB VASP TBC1D3 TBC1D3B DNLZ
COA1 CPHXL ZNF429 MGRN1 LRRC10B ZNF14 MOSMO MDN1 RPL7L1 ANXA6 TFAP2C PRKRIP1 ARL4D ZNF217 NLRP13 POU3F4 RAB40C TIAM1 FSTL3 SLC25A42 PSME3 FMO5 VWA3B PCDH8 HSD17B10
PSCA RAB39B ZIK1 SPATA16 PSRC1 MIGA2 TAC3 CEP70 MYH6 ALDH7A1 ZNF605 CHFR HNRNPH2 CLUH NOTUM LDAH SGPP2 RIMKLB MANEAL FDXR RNF207 KRT82 MAP7 HYPK LITAFD
DHFR2 APOBEC3G ANKRD34B C1GALT1C1 ADRM1 HBZ MTRES1 ETFA SART3 GPR6 CAPZA2 KMT5A KRT4 TENT4A RFX7 NEFM SLC4A8 UGT1A6 KCNC2 LAMP1 COASY KRT80 SCAMP1 SYSRN PEX11G
MTHFD1L NAAA COPZ1 CCM2L OBP2B HSBP1L1 ELP5 REPS2 SOS1 NDUFAF3 PWWP2B MRGPRG GSTT2 OR6B3 CD46 KRTAP9-1 BCS1L SCN4A MAGEA10 BHLHA9 SLC47A1 CCL5 KCNA7 SQSTM1 MMP1
OAZ3 SLC2A2 UQCRFS1 SHD PAGE3 RASSF6 XCL1 SLC12A5 LGALS14 COPS4 AKR7L SLC9A2 EME1 MRPL41 PIAS2 TBC1D10C OPN1SW LTB TESK1 NUCB1 OTUD7A CLDN25 H3C13 WDR18 HABP2
RSPH9 FAM43B IRGC LAG3 MRPS22 FPR2 GAS2L1 CDK18 TSLIG3A STKLD1 ELP6 KCTD11 SLC25A44 VPS35L METTL17 S100A7 MIER3 IL4R VAMP5 PDCD4 OTC RPGR ZFAND2A ACADM MECR
HSDL2 BCL7C OTUD6A SNAP47 DPEP3 KRT15 SLC22A11 PIGU KLF5 RRP1B MIMS1 LCT KLHL33 DCTN6 GPR156 WNT10A ADORA3 PLET1 ARTN GPT PHF1 CPEB2 OXT SNX14 EMC3
FAM180B TMEM232 GCGR MAGEB2 DHRS12 ACTL7B NUDT15 GHDC RPS6KB2 DUSP4 PRSS58 LCN8 PLP2 SURF4 NOL12 OTOF UHRF1 ZNF157 ADCK2 GPR160 TINF2 TEX14 RAD51C IGBP1C SYCP3
TMEM39B CADM4 BPNT2 APOC3 LOXHD1 COXFA4 SPPL2B LSM7 SEC11A CACNG1 XCL2 PPFIBP1 TAF7L SCEL ERCC1 FGF20 PLA2G2E TH ZNF114 SIRT4 BTN2A2 AZIN2 WDR86 SRSF2 FAM78A
F5 CLPTM1 POU6F1 LATS1 G0S2 DVL3 KRTAP10-11 CTRL DOK1 PSKH2 ARF1 DCUN1D1 SIRAL2 CCL15 KRT6A OR2A4 CHCHD10 CD244 CCDC185 SLC36A4 PQBP1 S100A7A TRAF3IP2 SMIM29 ZNF32
ZNF532 PSG11 SLC45A2 CAMK2D UCN2 TPD52L2 AMBP ZNF90 MMD2 SPINK9 TMEM233 PMPCB EVI2B C2CD4D MED12L CDR2 B4GALNT4 MISP3 FUT5 WHR1 ZNF410 LAYN FBXO32 UBE4B TMEM126A
NIBAN1 SSU72L2 SSU72L1 SSU72L4 CEP152 KDM3B AFG3L2 MAP3K9 ARSA S100Z NUDT17 SFXN1 CARD14 KLHL34 SIVA1 LGALS7B NDRG3 MYOCOS CCDC112 ZMYND8 RASSF2 HSD17B8 ALDH3A2 FOXL3 FAM86B2
FAM86B1 TESPA1 FICD ADRB3 CD8B SCOC EGFL8 SYT6 TONSL RTBDN PNMA5 WDR5 PRAMEF2 KRT1 ABRA ETAA1 DCTN1 C3 DNAJC4 LRTM2 PALLD CLK3 RARA RPS11 CACNA1C
NAA35 STAC2 RUVBL1 RAB40A VAPB RPL27 C4B C4A FOXS1 SGO1 PYDC1 TRIM65 OOEP TAS2R41 POU2AF2 CRYBB3 ASZ1 POU2F2 IL7 SGSM1 PNOC HLA-DQA1 MED26 SPATA31H1 TMEM82
CCDC142 UQCC3 PRKACG COX18 SSBP4 CIMIP1 ZAP70 MCRIP1 CCDC47 SYTL3 ZFP90 EIF3J PDCD6 MIB2 ARL6IP4 APOA2 SPRR1B EIF3I GNG12 CRB3 SPPL2A ARL9 DPT BANK1 GGNBP2
EEF1AKMT2 MND1 PPP6R3 KRT40 CDH20 ARHGEF3 ATCAY DAGLA ARL14 STK25 PTPN1 ELK4 ECT2L SPEM2 PMP22 RELB AGPAT2 NPY4R2 LHCGR OR51F1 RBM18 TP53AIP1 KRTAP9-9 PKLR PPHLN1
YAF2 OGDH TCEAL6 GP1BA PLA2G2F ANKRD31 TPD52L1 ZNF695 ADAMTS16 HIP1R NRBP1 TBL3 IL7R DIP2B RAP2C HAVCR1 PITRM1 WDR62 TRAIP STOML2 PTPRN MPDU1 NECAB3 SLC9A4 CTCFL
HSPB7 C5AR1 CILP LY6D PJVK STX1B TUBA3C VEZF1 NCAM1 TMEM102 INMT HTR6 SIGLEC1 FLT3LG LRCH4 ASB13 CRPPA CPAP TNNT1 NDUFA10 TMEM210 ZNF805 SCGB1D1 PLA2G6 DNAH3
COL6A3 GRB2 NSMCE1 GPR137 G3BP2 ZHX3 IRAG1 TMEM267 CCDC159 EFEMP1 MIA TAS2R43 LOC105378220 WDTC1 MRGPRF DOT1L TRAPPC2 OFD1 IZUMO1 FCHO2 CCL18 SATL1 ZNF711 CCT8L2 ZNF154
GFRA1 AIPL1 BORCS6 SOAT1 ZNF570 TMIGD3 DERA IFT88 MAN1B1 WNK2 ZNF709 GABRA5 ZNRF4 IGFBP3 UBOX5 PGPEP1L TMEM101 DAND5 RBFA MTHFD2 LINC02210-CRHR1 SEC24A PKMYT1 POMGNT1 FUNDC1
GLP2R GSG1L2 PAK1IP1 SMARCD1 DDTL DUSP5 ZNF416 FBXO40 WDR6 LGALS9C AMZ1 GJB7 LRP3 NLRX1 COQ6 HNF1A AIF1L GPRASP1 SLC27A2 AKR7A3 LSR CBFB CMTM3 KTI12 BEX3
CDCA4 EMC6 SMYD4 ENPP7 ZNF449 HSPA1A AQP8 MYL7 ZC3H7B SIGLEC6 CNBP GRB7 TPPP3 HES5 CYP11A1 RLF COL4A4 NOPCHAP1 MTO1 TRMU PPM1D ENO1 SUCO AIFM1 ANKDD1B
PSG6 TRAP1 MDFIC2 PTGIR RPLP0 BCAN GTSF1L KRT74 SH3BP2 PRAMEF1 OR1D2 AP4E1 ZNF511 FYN ANKRD54 EYA3 ZBTB43 TECPR2 CINP PIERCE1 ENDOG NUF2 INSRR CCDC167 GGT5
MAMSTR TEFM FAM90A1 RNF44 TMEM120A MAPK10 CEP72 CDKN3 ZNF433 STK11IP TSPAN32 CADPS2 BAG4 LSM1 GBA1 CLSTN3 PNKD RIOX1 GNGT1 KCNS2 MEAK7 PROSER3 SLC39A4 GRM7 ALKBH4
SWAP70 SVIP CTSE PLAC1 SFXN3 AP1M1 LRP5 NPIPA3 RPS6KA4 MLXIP ZNF655 GTSF1 HRCT1 NASP ANXA5 SGPL1 EGFL6 BEST2 PROS1 ARL13B PFAS RPSA2 MRPL13 RIPOR1 FUT6
ARSI LTB4R2 SLC17A9 SLC6A7 OR8S1 PPP2R5D VEGFB CARNS1 IPO4 FAM209B ZNF879 PSMB6 BHLHE40 HSH2D OR2G3 DDX50 NHERF4 TPRA1 VEPH1 ARIH2 TMEM169 USP3 TGFBI CHKB HGFAC
NODAL LRRC59 HSD17B6 HR LMAN1L SUN2 UQCR11 SCAMP4 FOXRED1 JAKMIP1 OR4Q2 BRICD5 MYH14 DCUN1D5 IFITM3 ARMCX6 EXOC2 EPOR SLC5A5 NDFIP2 MAGT1 IL10 NCOA1 AQP2 CA4
LRRC71 CHRNA2 CRTC3 HERPUD1 SNTN ATG2A PPP2R5B PPY MMGT1 DPPA5 MRPS31 PLSCR3 ZNF814 RPS5 NPRL3 GCM2 RHOC SERPINB3 SERPINB4 ARMH2 PGAP3 TEX30 TBX21 UPK2 CA14
CDK14 TMCO4 EAF1 PSMA6 SULT6B1 FCHO1 SLC30A1 SUCLA2 APOH ZGPAT DKC1 KAT14 SEC24C SLC5A9 FMNL3 IWS1 OTOA VCL GALNT6 GGT1 DENND6A ZNF608 CHMP6 PTGR3 OOSP2
CATSPERQ NAPEPLD ZNF276 ITIH4 ECM1 PTPRA UBA7 ADH1C MAGEA9 SESTD1 SCAMP3 NUDT4 RCAN1 BECN2 LMCD1 SDR42E1 LILRA1 PACRGL PGLYRP3 TMEM158 NCLN STMN1 CHCT1 LIMK1 FMO4
ASPG CYP4F12 CDON PRKCI CYTH1 MOV10 PSMG3 ENO4 CCRL2 MFAP5 TRIM40 BZW2 CUL9 SNX22 ANKRD40CL PRMT1 SELENOP DSC3 CXCL17 ACKR5 TMEM89 AP4B1 CD8B2 ATL3 PSMG1
CCDC74B AFTPH SEL1L FUCA2 GARIN3 ZNF254 ZNF630 MYSM1 BLOC1S1 HOXD4 CAMK2B UBAC1 SYT12 KDM4C CACNA1B CHMP2B MTUS1 SLC13A5 CHGA ATP4A SUPV3L1 IFT38 OR5W2 GABRA1 PHF10
CYP21A2 IFNA1 ZMYM6 TMC1 ZBED8L CEP250 GDF5 FAM170A SMIM10L3 INAVA SMIM7 SNAPIN TIMP3 EIF3M ADAM8 KIF23 TMEM33 EHBP1 PHOSPHO2 KLHL23 CFAP210 ETNPPL TLE7 UGT1A5 MRPS16
H2BK1 POU4F3 IL3 KCNN3 XIRP1 ARFRP1 TTYH2 FYCO1 LGALS3 SOX10 OR2D2 MAVS TEKT3 SHPK SLC7A5 ARSF MGME1 BLVRA GJB2 CDK15 UQCRHL SLC29A4 ATP6V0B OXR1 NUP214
IGIP TTC16 OR9K2 GUCA1ANB-GUCA1A PXDC1 CDC14C TMEM213 KDELR3 ASCL5 HELZ2 MZT2A ZNF699 HSPA12B ECHDC3 TUBB6 EDARADD BMAL1 TTC34 SLC38A4 POLRMT RTTN NKX6-1 TEX44 DMBT1 TTC3
PIGP EMG1 SLC20A2 CDC42 HSFX1 P4HA1 UBTF TMEM147 ELL2 B3GNT4 DNAJC21 SMPD3 RNASEK DDX42 ZNF256 TMEM139 ZNF517 MRPS11 MRPL46 LCORL NIP7 NAGA GPR132 EFHD1 PPP1R3B
FGF22 CFAP418 PIGC DENND1C FAIM2 IMPDH2 TMEM86B MAGEA4 TMEM132B CCR2 OPN5 PKHD1L1 CNKSR3 OR6Q1 SSTR5 OR7A17 ZDHHC11B RAB34 PRR13 ATAD3C MYO1F ENDOU CSRP1 HROB FAM107A
CFAP73 GBE1 PPP6R1 DNAJB11 TXNL4A UPK3B TYMS HBG1 ZNF738 KCNJ16 DAAM2 ICOS RBM8A HELZ SYNE2 SIRT6 ANKRD24 NCR3 CFB LOC102724652 TAF11L7 SLC41A2 OR10V1 CYP4F22 PKDCC
COX4I1 ASPSCR1 NHP2 CFC1 TTPAL PPP1R2C ASPNAT NCF1 GPR143 SHROOM2 XPOT TFF2 SMIM13 DACT1 TMEM176B RBM45 EEFSEC IFIT1 TP53INP2 SLC46A1 RIMBP3B ZNF91 MVK SMIM32 RNASE1
CFHR5 FOXC1 MARK1 HEMK1 ATP9A TFDP2 OR5B21 BIRC2 RAB40B CXCL2 MPG BNC2 GXYLT1 TUBB8 TUBB8B KRTAP5-7 ATP7A HACL2 TPRX2 EFHC1 APIP KANK3 MARVELD1 CACHD1 PLCG2
RPS6KA1 MAGEL2 FLVCR1 TNN MBLAC1 BICRA CALR3 KRTAP12-3 ZMAT2 ACTN4 TMED2 AAMP ENTREP1 PET117 CPLX1 TAF3 RBM6 PNPO USP34 PSENEN SARM1 SHOC1 HBA1 HBA2 FSCN2
SLC4A2 CCL17 ZNF593OS TSR3 GNPTG COIL ARK2C CABP7 ZC3H12C UBAP2L ASXL1 MORN1 CCDC74A RBP5 SLC25A5 ZNF454 FANCI OR7D4 CTSL MAGEA11 NUDT6 AFG2A GABARAPL2 FMR1NB RASL10B
KRT2 NDUFA2 ICE1 HIC1 CCKBR CA7 MZF1 LHFPL7 AMPD2 IFNA13 FANCD2 ATP13A3 APOL1 USP50 BPY2C ACTR3B PRSS38 CIMIP4 RIMS3 DENND5A TMOD3 MRNIP SEC31B CTSF SOX5
MAGED4 TTF1 RHBDD2 UBE2D4 URGCP RBM43 OR2A1 VHLL BGN TPPP SSX1 TIRAP ELOVL4 DBH PARP10 NPIPA6 SUPT3H DPP4 CDT1 BEAN1 GNMT DYRK2 GSR GLI3 HHATL
IL6R CIC OR4D10 DNAH14 SETD4 ARHGEF12 SDCBP2 MLANA ZNF620 ZNF619 ACER1 KLHL15 NBPF8 REX1BD STT3A AP3M1 VWA5A BNIPL ZBTB24 PRIM1 LIN7B UBL5 FBXL12 OSBP2 ZNF263
FZD8 SNAPC5 NIF3L1 GALNT2 FCGR2A FDX2 PARK7 ZNF891 CYFIP1 TMT1B CTR9 PRAMEF20 RNF26 MPL OXCT2 GTPBP2 ASPHD2 MYLK3 SLC52A3 SIGLEC10 LMBR1L PDRG1 TFAP4 HNRNPUL1 TIMM13
DAD1 CA9 CCDC87 CCS RTN4R PGLYRP1 SNRNP35 PSG3 RPE ADRA1D FBLN5 AARSD1 KLHDC7B CMKLR1 RACK1 KIF1C-AS1 PRKCSH PIGS CORT MUC3B ZNF675 PBLD ZMYM5 HAS3 SLC22A3

Set: ESR1
estrogen receptor 1. This gene encodes an estrogen receptor, a ligand-activated transcription factor composed of several domains important for hormone binding, DNA binding, and activation of transcription. The protein localizes to the nucleus where it may form a homodimer or a heterodimer with estrogen receptor 2. Estrogen and its receptors are essential for sexual development and reproductive function, but also play a role in other tissues such as bone. Estrogen receptors are also involved in pathological processes including breast cancer, endometrial cancer, and osteoporosis. Alternative promoter usage and alternative splicing result in dozens of transcript variants, but the full-length nature of many of these variants has not been determined. [provided by RefSeq, Mar 2014] (NCBI Entrez Gene Database, 2099)
Link: https://ncbi.nlm.nih.gov/gene/2099
